Relations of Homo sapiens GCNT4 in curated interaction databases, through Pathway Commons

GCNT4 interacts with ADA2 (BioGRID) [PMID 33961781]; CNNM1 (BioGRID) [PMID 33961781]; LRP10 (BioGRID) [PMID 33961781].